Transcription factor: MESP1 (mesoderm posterior bHLH transcription factor 1)
Species: Homo sapiens
Database: ChEA3 tissue library, prostate
Content: genes co-expressed with the factor in samples of this tissue

Co-expressed genes (300):
CLDN3, ACTL10, CORO1B, LRP3, HMG20B, TBL1Y, SPDEF, SRMS, LRRC26, FOXA1, TLE3, ZBTB42, FRAT1, PLA2G4F, TPRN, DCXR, NECAB3, MIPEP, ERBB3, C8orf82, CYB561, NF1P6, AKT1, VPS37C, CHRNA2,
SLC45A3, PAOX, AC018696.1, SPTBN2, CEBPA, ZBTB7B, RP11-32B5.5, PWWP2B, RABEP2, CACNG4, HID1, EPHX2, ZG16B, C1orf115, NUDT16L1, E4F1, ERBB2, TFF3, RP11-536C10.9, BRF1, SOWAHD, FLYWCH2, TMEM25, GHDC, TMPRSS2,
TADA3, KLHL26, NHERF2, NPDC1, SPON2, H2AJ, SPHK2, GRAMD4P4, ANPEP, KLF2P3, RBBP8NL, HOXB13, CERS4, SIGIRR, MPND, GRK2, TOB2, FAM3A, TMEM134, TMEM238, GRAMD4P2, GTF3C1, WFIKKN1, HOMER2P1, RNF41,
CAMKK2, MRPL41, CANT1, IGHVII-44-2, TECPR1, SNX18P14, AC103563.3, SORD, TM9SF1, FAM174B, CAMSAP3, PIGQ, NAAA, IRF2BPL, PTPRN2, SLC22A17, HLA-DRB9, RP11-294C11.9, DHRS13, EFS, SYNE4, RP11-570J4.1, RDH11, C16orf54, SGSM3,
TRIM68, VSTM2A, SASH1, ARG2, CAPN5, TRPM4, CHRM1, PAGR1, AC136896.2, AC136616.1, ABHD11, P4HB, IGHV7-40, RP1-161N10.1, GNMT, PRSS8, GATA2, ACOX3, MTG1, ZNF446, KAZALD1, RP11-1360M22.2, IL17RC, MON1B, MAZ,
NME3, SHISA8, SLC6A10P, SCAND1, ZNHIT2, RAB40C, ARRB1, AC103563.2, RP11-566K19.11, AZGP1, SLC13A3, SLC7A8, CYP4F32P, DHRS7, AC008268.2, ADAM6, COBL, TSPY10, CTXN1, CAMK1, OGFOD3, SPTBN4, GREB1, RWDD2A, SYT7,
RP11-218E15.1, RP11-810K23.6, F8A3, RP11-294C11.3, MAPK4, IGHVIII-38-1, CCDC154, GABRG3, TSPY9, SUFU, PIK3R1, TTC38, DCAF11, GLB1L2, PASK, RP11-570J4.2, ENTPD2, RP11-104C4.6, CA10, IGHV3-47, ASPSCR1, MAPK8IP1, BAIAP2, BTNL2, SYNGR2,
ANTKMT, AC018755.16, INPP5A, RP11-197B12.1, PRAME, MAGEA11, MKRN4P, USP9YP33, PPATP1, ZNF213, C2orf72, ID4, RP11-846F4.14, AIRE, TOM1L2, ITPK1, TBC1D16, ECI1, METTL27, RP11-294C11.11, AC171558.1, ABCA3, IGHV3-35, ESRP2, KCNH6,
GADD45G, RHBDD3, TMEM121B, OR4N4, CASKIN1, TRPM8, IGHVIV-44-1, LDHD, MCRIP2, PAK4, KLF2P2, NR2F6, LOC102724560, GCAT, NTNG2, ENTPD8, RP11-598D12.4, GET4, SPEM1, AC103563.4, TMEM141, RTN4RL1, GRAMD4P6, HAGH, FBXL8,
PACSIN3, SEMA4G, TGFBR3L, GSTZ1, FBXL15, ELMO3, RP11-5A19.5, NOTCH2P1, OR4Q1P, LRATD1, DYNLL2, OR4N3P, PCYT2, KLF2P1, PNKD, LA16C-3G11.7, TELO2, TSPY8, RUSF1, ADGRL2, HPN, ETV2, CBLN2, CALR, TXNDC11,
TMEM121, CPLX1, ROGDI, LENG9, VPS51, CNP, MCRIP2P1, PGRMC1, TP53I11, IRF2BP1, TBC1D24, CTBP1, DUS1L, GMPPB, DHRS2, RNASEH1P2, DOC2GP, PTMS, TMED3, SCAMP4, ORMDL3, SLC46A1, GPD1L, MACROD1, CTD-2533K21.3,
SOX12, FAM30C, DDAH2, RP11-294C11.1, PPM1H, ZNF703, LAGE3, PODXL2, LMF1, ASCL1, SLC26A1, IGHVII-1-1, MOAP1, FASN, CA15P1, STBD1, DPP7, RLN1, IGHVII-30-1, PYM1, SIDT2, DOP1B, SHROOM2, USP9YP31, RNASEH1P1
